# SNUC1-large intestine

Organism: Homo sapiens
Source: Enrichr library Achilles fitness
Set type: genes whose shRNA knockdown changes the fitness of a cancer cell line more than in other lines
Resource: http://www.broadinstitute.org/achilles

Fitness increased (122):
NRIP1, ADGRE1, RRAGB, PPM1D, NPEPPS, GRIA4, PAWR, FXN, GTF3A, SPATS2L, YWHAB, SIAE, GALNT7, GRIA2, FGD1, SHBG, DPM2, CCL7, CXCR1, RAB28, ARF4, STK35, MLKL, LILRA3, SLA2,
FCGR2A, PSMF1, RALBP1, ZNF91, DNAJC6, AKNA, PLXNA4, ZCCHC3, WDR44, HSDL2, PPFIA1, NFKBIA, HNF4G, SLC16A6, TCF3, USP1, SFXN2, TEC, TRIB3, PTGS1, PDE6D, DHH, EFCAB3, NDUFAF1, PTGFR,
TIMM8A, NKX2-5, RAX2, RNF7, RNASE8, VAMP7, POLDIP3, TMEFF2, PSEN1, IL25, MUC7, SSX8P, SPSB1, DTX3L, GATAD1, HS3ST3B1, METTL2B, CCND2, OR52L1, POFUT4, RAB11FIP3, SCN1A, CLCN1, ATP6V0E1, CETN3,
METTL2A, FBP2, GPR151, CDC42, TAS2R45, OTUD7B, ZNF345, FUT2BP, TAS2R42, TK1, PZP, PRSS30P, PTER, FCGR2C, GPX3, NRP2, SOX30, TMED6, EGLN2, TRIM13, PKMYT1, GTF2IRD1, CHI3L2, SEM1, RTP1,
CIB3, ABR, THRAP3, HSD11B2, MBD6, CHFR, SEMA3D, SYCP2L, TEAD1, NAT8, LRRFIP2, EPS8, EXOSC4, CACNA2D4, ROCK2, MAPK4, DPEP2, ZNF569, PARP10, APPBP2, POLR3G, SEC22C

Fitness decreased (163):
ABCB7, ACSM1, ACTC1, ADCY2, ADGRD2, ADSL, ADSS2, ANXA7, AOX1, AP1S2, AP2S1, ARNT, ATP2B1, ATP5F1A, ATP6V1B2, BHLHE22, BIRC5, BMPR2, BPGM, CAPN11, CAPN7, CASP8AP2, CASR, CD274, CDK13,
COPE, COQ3, CSNK1A1, CTNNB1, CTR9, CWC22, DHPS, DNAI1, DNASE1L2, DNM1P46, EIF2S2, EIF4A1, EIF5A, EIF5AL1, EPRS1, ERCC2, ERCC6, ESPL1, FBXO24, FLCN, FOSB, FOXD3, GAK, GATAD2A, GIT2,
GLYCTK, GPN3, GPR143, GPS1, GRHL2, GRIK3, GRIN3A, GSK3B, HMOX2, HSPA2, HSPA8, IARS2, IK, IQGAP1, IRF2BP2, KCTD3, KIR3DX1, KRR1, LDHB, LEO1, LILRA2, LOC390877, LRP1B, MAD1L1, MAP3K8,
MAP7D1, MAST2, MED1, MED12, MED28, METTL14, MKRN3, MMP26, MRPL38, MS4A2, MTNR1B, MVD, MYB, MYL12A, MYL12B, NAA15, NAT8B, NDUFS1, NFATC3, NFRKB, NPRL2, NR2E1, NRF1, NUP205, OSGEP,
PCDHGA10, PDE4DIP, PDE6G, PDIA6, PDS5B, PEX5, PFAS, PLA2G2A, PLPP1, POLR2B, PPIE, PPP1R12A, PPP2R3A, PPP6C, PQBP1, PRRG4, PSIP1, PSMB1, PSMB6, PSMC2, PSMC4, PSMC5, PSMD11, PSMD2, RAB6B,
RBM47, RPAP1, RPH3A, RPS12, SBNO1, SCD, SCNN1G, SLC35A4, SLC5A3, SMC1A, SNRPB2, SPEN, SRP19, SRRT, SRSF7, SSTR1, STK38L, SUZ12, TAOK1, TCN2, TEAD2, TFRC, TNFRSF14, TOMM40, TUBG1,
U2AF1L4, UBC, UBE2J2, UBL3, UBR2, UBR5, USP5, WDR18, WNT10B, ZIC5, ZNF20, ZNF560, ZNF625-ZNF20
